Sodium/hydrogen exchanger 1 (SLC9A1)
Therapeutic Target Database, clinical trial target

Gene: SLC9A1
Synonyms: Solute carrier family 9 member 1; Na+/H+ antiporter, amiloride-sensitive; Na(+)Sodium/hydrogen exchanger 1/H(+) exchanger 1; Na(+)/H(+) exchanger 1; Na(+)/H(+) antiporter, amiloride-sensitive; NHE1; NHE-1; Myocardial Na+/H+ exchanger; APNH1; APNH
Class: Monovalent cation:proton antiporter-1
Function: Major proton extruding system driven by the inward sodium ion chemical gradient. Plays an important role in signal transduction. Involved in pH regulation to eliminate acids generated by active metabolism or to counter adverse environmental conditions.

Drugs by highest clinical status
Phase 3: Zoniporide hydrochloride (inhibitor)
Discontinued in Phase 2: CARIPORIDE (inhibitor); ENIPORIDE (inhibitor)
Terminated: HOE-694 (inhibitor)
Investigative: N-[2-(1H-benzoimidazol-2-yl)-benzoyl]-guanidine (inhibitor); N-[5-(2-Ethyl-phenyl)-furan-2-carbonyl]-guanidine (inhibitor); N-(5-m-Tolyl-furan-2-carbonyl)-guanidine (inhibitor); Homoserine Lactone (inhibitor); N-(5-o-Tolyl-furan-2-carbonyl)-guanidine (inhibitor); N-(5-Phenyl-furan-2-carbonyl)-guanidine (inhibitor); N-[5-(2-Nitro-phenyl)-furan-2-carbonyl]-guanidine (inhibitor); BIIB-513 (inhibitor); 5'-(N-ethyl-N-isopropyl)amiloride (inhibitor); N-[4-(1H-benzoimidazol-2-yl)-benzoyl]-guanidine (inhibitor); N-(3-Methanesulfonyl-4-methyl-benzoyl)-guanidine (inhibitor); N-(4-Chloro-3-methanesulfonyl-benzoyl)-guanidine (inhibitor); N-(4-Cyano-3-methanesulfonyl-benzoyl)-guanidine (inhibitor); N-(4-Bromo-3-methanesulfonyl-benzoyl)-guanidine (inhibitor); N-(3-Methanesulfonyl-4-methoxy-benzoyl)-guanidine (inhibitor); N-(5-Methanesulfonyl-2-methyl-benzoyl)-guanidine (inhibitor)
